PMC3218884__F4
Homo sapiens, Harmonizome dataset PFOCR Pathway Figure Associations 2024

Signalling network of proteins identified as major targets of autoantibodies in patients with unidentified ANA (Pathway Figure Optical Character Recognition, )

Study: PMC3218884
Link: https://pfocr.wikipathways.org/figures/PMC3218884__F4.html
Set type: pathway
Association: protein-pathway associations extracted from figures in published literature
Measurement: association by literature curation

Genes (14):
HDAC2, HNRNPA1, KHSRP, LMNA, DEK, PCBP2, SOD2, RBBP4, HNRNPL, VIM, FUS, RB1, PROX2, CALR
